Relations of Homo sapiens EBF3 in curated interaction databases, through Pathway Commons

EBF3 interacts with ATPAF2 (IntAct/BioGRID) [PMID 32296183]; CCDC85A (BioGRID) [PMID 33961781]; CCL1 (IntAct) [PMID 33179750]; CCL11 (IntAct) [PMID 33179750]; CCL18 (IntAct) [PMID 33179750]; CCL22 (IntAct) [PMID 33179750]; CCL24 (IntAct) [PMID 33179750]; CCL3 (IntAct) [PMID 33179750]; CCL3L1 (IntAct) [PMID 33179750]; CCL3L3 (IntAct) [PMID 33179750]; CCL4 (IntAct) [PMID 33179750]; CCL4L1 (IntAct) [PMID 33179750]; CCL4L2 (IntAct) [PMID 33179750]; CIC (BioGRID) [PMID 29844126]; CPNE2 (IntAct/BioGRID) [PMID 28514442, 33961781]; CPNE4 (IntAct/BioGRID) [PMID 28514442, 33961781]; CPNE7 (IntAct/BioGRID) [PMID 28514442, 33961781]; CSF2 (IntAct) [PMID 33179750]; CXCL3 (IntAct) [PMID 33179750]; CXCL5 (IntAct) [PMID 33179750]; CXCL9 (IntAct) [PMID 33179750]; EBF2 (IntAct/BioGRID) [PMID 32296183, 33961781]; FOXC2 (IntAct/BioGRID) [PMID 25609649]; HELZ (IntAct/BioGRID) [PMID 27173435]; IFNA8 (IntAct) [PMID 33179750].
EBF3 interacts with IFNG (IntAct) [PMID 33179750]; IL12B (IntAct) [PMID 33179750]; IL17A (IntAct) [PMID 33179750]; IL18 (IntAct) [PMID 33179750]; IL25 (IntAct) [PMID 33179750]; IL3 (IntAct) [PMID 33179750]; IL31 (IntAct) [PMID 33179750]; IL36B (IntAct) [PMID 33179750]; IL37 (IntAct) [PMID 33179750]; IL6 (IntAct) [PMID 33179750]; JUN (IntAct/BioGRID) [PMID 25609649]; LTA (IntAct) [PMID 33179750]; MARF1 (IntAct/BioGRID) [PMID 27173435]; MEN1 (IntAct) [PMID 17353931]; PAN2 (IntAct/BioGRID) [PMID 27173435]; RNPS1 (BioGRID) [PMID 33961781]; SOWAHA (IntAct/BioGRID) [PMID 27173435]; TLE3 (BioGRID) [PMID 37689310]; TLK2 (IntAct) [PMID 33323470]; TNF (IntAct) [PMID 33179750]; XCL1 (IntAct) [PMID 33179750]; ZNF423 (BioGRID) [PMID 9151733].